response to sterol depletion
Bos taurus, Gene Ontology annotations

Any process that results in a change in state or activity of a cell or an organism (in terms of movement, secretion, enzyme production, gene expression, etc.) as a result of a stimulus indicating deprivation of sterols. Sterols are a group of steroids characterized by the presence of one or more hydroxyl groups and a hydrocarbon side-chain in the molecule.

Identifier: GO:0006991
Synonyms: sterol depletion response
Parent terms: is a response to stress
Child terms with annotated genes: cellular response to sterol depletion (8)
Aspect: biological process
Evidence codes: IEA electronic annotation

Genes annotated directly (1):
- PIP4P1 (phosphatidylinositol-4,5-bisphosphate 4-phosphatase 1): involved in, IEA

Further genes annotated to more specific terms (8):
- ARHGEF10L (Rho guanine nucleotide exchange factor 10 like)
- ERLIN1 (ER lipid raft associated 1)
- SREBF2 (sterol regulatory element binding transcription factor 2)
- SREBF1 (sterol regulatory element binding transcription factor 1)
- SCAP (SREBF chaperone)
- INSIG1 (insulin induced gene 1)
- INSIG2 (insulin induced gene 2)
- ERLIN2 (ER lipid raft associated 2)
